Disease: type 1 diabetes mellitus 5
Species: Rattus norvegicus
Database: Rat Genome Database disease ontology annotations
Description: A type 1 diabetes mellitus that has material basis in mutation of the SUMO4 gene on chromosome 6q25.1.
Identifier: DOID:0110744
Synonyms: IDDM5; insulin-dependent diabetes mellitus 5; T1D5
Parent terms: is a type 1 diabetes mellitus
Evidence codes: ISO sequence orthology

Genes annotated directly (1):
- LOC120095693 (small ubiquitin-related modifier 2-like): ISO from CTD; ISO from OMIM
